Cell type: Cajal-Retzius cells
Species: Mus musculus
Database: PanglaoDB
Organ: Brain
Germ layer: Ectoderm

Canonical markers (6):
Calb2, Eomes, Trp73, Ebf3, Reln, Cnr1

Other markers (74):
- Aatf (apoptosis antagonizing transcription factor)
- Abcc5 (ATP-binding cassette, sub-family C member 5)
- Ache (acetylcholinesterase)
- Atp13a2 (ATPase type 13A2)
- B3galt1 (UDP-Gal:betaGlcNAc beta 1,3-galactosyltransferase, polypeptide 1)
- Barhl2 (BarH like homeobox 2)
- Ca10 (carbonic anhydrase 10)
- Cacna2d2 (calcium channel, voltage-dependent, alpha 2/delta subunit 2)
- Ccm2 (cerebral cavernous malformation 2)
- Cdh4 (cadherin 4)
- Cib2 (calcium and integrin binding family member 2)
- Clstn2 (calsyntenin 2)
- Cnrip1 (cannabinoid receptor interacting protein 1)
- Cntnap2 (contactin associated protein-like 2)
- Dach1 (dachshund family transcription factor 1)
- Dact1 (dishevelled-binding antagonist of beta-catenin 1)
- Diablo (diablo, IAP-binding mitochondrial protein)
- Dipk1b (divergent protein kinase domain 1B)
- Dnm3 (dynamin 3)
- Dync1i1 (dynein cytoplasmic 1 intermediate chain 1)
- Edil3 (EGF-like repeats and discoidin I-like domains 3)
- Emx2 (empty spiracles homeobox 2)
- Erc2 (ELKS/RAB6-interacting/CAST family member 2)
- Fat3 (FAT atypical cadherin 3)
- Flrt3 (fibronectin leucine rich transmembrane protein 3)
- Fsd1 (fibronectin type 3 and SPRY domain-containing protein)
- Fut9 (fucosyltransferase 9)
- Gdf5 (growth differentiation factor 5)
- Gnl3l (guanine nucleotide binding protein nucleolar 3 like)
- Homer2 (homer scaffolding protein 2)
- Insyn2a (inhibitory synaptic factor 2A)
- Isoc1 (isochorismatase domain containing 1)
- Kcnh7 (potassium voltage-gated channel, subfamily H (eag-related), member 7)
- Lhx1 (LIM homeobox protein 1)
- Lhx1os (LIM homeobox 1, opposite strand)
- Lhx5 (LIM homeobox protein 5)
- Lingo1 (leucine rich repeat and Ig domain containing 1)
- Lingo2 (leucine rich repeat and Ig domain containing 2)
- Lnpk (lunapark, ER junction formation factor)
- Lztfl1 (leucine zipper transcription factor-like 1)
- Map9 (microtubule-associated protein 9)
- Mapk8 (mitogen-activated protein kinase 8)
- Nanos1 (nanos C2HC-type zinc finger 1)
- Nbea (neurobeachin)
- Ndnf (neuron-derived neurotrophic factor)
- Nhlh2 (nescient helix loop helix 2)
- Nrg1 (neuregulin 1)
- Nsmce3 (NSE3 homolog, SMC5-SMC6 complex component)
- Nudt2 (nudix hydrolase 2)
- Pabpn1 (poly(A) binding protein, nuclear 1)
- Pnoc (prepronociceptin)
- Rab11fip2 (RAB11 family interacting protein 2 (class I))
- Ralgps2 (Ral GEF with PH domain and SH3 binding motif 2)
- Rgmb (repulsive guidance molecule family member B)
- Rnf138 (ring finger protein 138)
- Slc17a6 (solute carrier family 17 (sodium-dependent inorganic phosphate cotransporter), member 6)
- Slc25a36 (solute carrier family 25, member 36)
- Slc25a46 (solute carrier family 25, member 46)
- Slitrk5 (SLIT and NTRK-like family, member 5)
- Smad1 (SMAD family member 1)
- Smoc2 (SPARC related modular calcium binding 2)
- Srgap3 (SLIT-ROBO Rho GTPase activating protein 3)
- St3gal5 (ST3 beta-galactoside alpha-2,3-sialyltransferase 5)
- Tbck (TBC1 domain containing kinase)
- Tbr1 (T-box brain transcription factor 1)
- Tceal1 (transcription elongation factor A (SII)-like 1)
- Tmem163 (transmembrane protein 163)
- Tmem170b (transmembrane protein 170B)
- Trim44 (tripartite motif-containing 44)
- Wnt7b (WNT family member 7B)
- Wrap73 (WD repeat containing, antisense to Trp73)
- Zcchc12 (zinc finger, CCHC domain containing 12)
- Zdbf2 (zinc finger, DBF-type containing 2)
- Zic2 (zinc finger protein of the cerebellum 2)
